ARL14 (Homo sapiens): relations recorded in curated interaction databases

ARL14 interacts with ADD1 (BioGRID) [PMID 35844135]; ADD3 (BioGRID) [PMID 35844135]; AFDN (BioGRID) [PMID 35844135]; AHNAK (BioGRID) [PMID 35844135]; AKAP12 (BioGRID) [PMID 35844135]; ANK3 (BioGRID) [PMID 35844135]; ANKS6 (BioGRID) [PMID 35844135]; ARFIP1 (BioGRID) [PMID 35844135]; ARL14EP (IntAct) [PMID 21458045]; ARNT (BioGRID) [PMID 27107012]; BASP1 (BioGRID) [PMID 35844135]; C2CD4C (BioGRID) [PMID 35844135]; CADM4 (BioGRID) [PMID 35844135]; CASK (BioGRID) [PMID 35844135]; CBARP (BioGRID) [PMID 35844135]; CCDC146 (BioGRID) [PMID 35844135]; CCT2 (BioGRID) [PMID 35844135]; CCT8 (BioGRID) [PMID 35844135]; CD44 (BioGRID) [PMID 35844135]; CDC42BPA (BioGRID) [PMID 35844135]; CDC42BPB (BioGRID) [PMID 35844135]; CDC42EP2 (BioGRID) [PMID 35844135]; CDC42EP4 (BioGRID) [PMID 35844135]; CDCA3 (BioGRID) [PMID 35844135]; CDON (BioGRID) [PMID 35844135].
ARL14 interacts with CLINT1 (BioGRID) [PMID 35844135]; CNKSR2 (BioGRID) [PMID 35844135]; CNNM3 (BioGRID) [PMID 35844135]; CTDSP2 (BioGRID) [PMID 35844135]; CXADR (BioGRID) [PMID 35844135]; DGCR8 (BioGRID) [PMID 35844135]; DLG1 (BioGRID) [PMID 35844135]; DLG3 (BioGRID) [PMID 35844135]; DSG2 (BioGRID) [PMID 35844135]; EFNB1 (BioGRID) [PMID 35844135]; EFNB2 (BioGRID) [PMID 35844135]; EGFR (BioGRID) [PMID 35844135]; EHD1 (BioGRID) [PMID 35844135]; EPB41 (BioGRID) [PMID 35844135]; EPB41L2 (BioGRID) [PMID 35844135]; EPB41L3 (BioGRID) [PMID 35844135]; EPB41L4B (BioGRID) [PMID 35844135]; EPB41L5 (BioGRID) [PMID 35844135]; ERBIN (BioGRID) [PMID 35844135]; ESYT1 (BioGRID) [PMID 35844135]; EXOC3L1 (IntAct/BioGRID) [PMID 32296183]; FAM131B (BioGRID) [PMID 35844135]; FAM83B (BioGRID) [PMID 35844135]; FAT4 (BioGRID) [PMID 35844135]; FLRT2 (BioGRID) [PMID 35844135].
ARL14 interacts with FLVCR1 (BioGRID) [PMID 35844135]; GPRIN1 (BioGRID) [PMID 35844135]; GRSF1 (BioGRID) [PMID 35844135]; IARS2 (BioGRID) [PMID 35844135]; IGF2R (BioGRID) [PMID 35844135]; IGSF3 (BioGRID) [PMID 35844135]; INSR (BioGRID) [PMID 35844135]; ITGB1 (BioGRID) [PMID 35844135]; JAM3 (BioGRID) [PMID 35844135]; KIAA0319L (BioGRID) [PMID 35844135]; KIRREL1 (BioGRID) [PMID 35844135]; LAMTOR1 (BioGRID) [PMID 35844135]; LCN8 (BioGRID) [PMID 35844135]; LSR (BioGRID) [PMID 35844135]; MARCKSL1 (BioGRID) [PMID 35844135]; MCAM (BioGRID) [PMID 35844135]; MEP1B (IntAct) [PMID 27180358]; MINK1 (BioGRID) [PMID 35844135]; MPZL1 (BioGRID) [PMID 35844135]; MRPS31 (BioGRID) [PMID 35844135]; MRPS9 (BioGRID) [PMID 35844135]; MYO6 (BioGRID) [PMID 35844135]; NBEA (BioGRID) [PMID 35844135]; NCAM1 (BioGRID) [PMID 35844135]; NECTIN2 (BioGRID) [PMID 35844135].
ARL14 interacts with NEO1 (BioGRID) [PMID 35844135]; NF2 (BioGRID) [PMID 35844135]; OCLN (BioGRID) [PMID 35844135]; PCDH10 (BioGRID) [PMID 35844135]; PCDH7 (BioGRID) [PMID 35844135]; PCDH9 (BioGRID) [PMID 35844135]; PCDHB2 (BioGRID) [PMID 35844135]; PHACTR4 (BioGRID) [PMID 35844135]; PIP5K1A (IntAct) [PMID 21458045]; PLD1 (BioGRID) [PMID 35844135]; PODXL (BioGRID) [PMID 35844135]; PPFIA1 (BioGRID) [PMID 35844135]; PPFIBP1 (BioGRID) [PMID 35844135]; PPP3CA (BioGRID) [PMID 35844135]; PSD4 (IntAct) [PMID 21458045]; PTCD3 (BioGRID) [PMID 35844135]; PTPN3 (BioGRID) [PMID 35844135]; RAI14 (BioGRID) [PMID 35844135]; RELL1 (BioGRID) [PMID 35844135]; RNGTT (BioGRID) [PMID 35844135]; ROBO1 (BioGRID) [PMID 35844135]; SCAMP1 (BioGRID) [PMID 35844135]; SH3BP4 (BioGRID) [PMID 35844135]; SLC12A2 (BioGRID) [PMID 35844135]; SLC1A5 (BioGRID) [PMID 35844135].
ARL14 interacts with SLC30A1 (BioGRID) [PMID 35844135]; SLC38A1 (BioGRID) [PMID 35844135]; SLC39A10 (BioGRID) [PMID 35844135]; SLC39A14 (BioGRID) [PMID 35844135]; SLC3A2 (BioGRID) [PMID 35844135]; SLITRK5 (BioGRID) [PMID 35844135]; SMURF1 (BIND/HPRD) [PMID 15761153]; SNAP23 (BioGRID) [PMID 35844135]; SNX1 (BioGRID) [PMID 35844135]; SNX3 (BioGRID) [PMID 35844135]; SRC (BioGRID) [PMID 35844135]; STEAP3 (BioGRID) [PMID 35844135]; STOM (BioGRID) [PMID 35844135]; SYDE1 (BioGRID) [PMID 35844135]; SYTL4 (BioGRID) [PMID 35844135]; UBE2G2 (IntAct/BioGRID) [PMID 21988832]; WDR20 (BioGRID) [PMID 35844135]; YKT6 (BioGRID) [PMID 35844135]; ZC3HC1 (BioGRID) [PMID 35844135]; ZDHHC5 (BioGRID) [PMID 35844135].